# negative regulation of Wnt signaling pathway

Organism: Homo sapiens
Source: Gene Ontology annotations
Aspect: biological process
Evidence codes: IBA biological aspect of ancestor; IDA direct assay; IEA electronic annotation; IGI genetic interaction; IMP mutant phenotype; ISS sequence or structural similarity; NAS non-traceable author statement; TAS traceable author statement

Any process that stops, prevents, or reduces the frequency, rate or extent of the Wnt signaling pathway.

Genes annotated directly (33):
- WWOX (WW domain containing oxidoreductase): involved in, IDA PMID:19465938
- SOSTDC1 (sclerostin domain containing 1): involved in, IDA PMID:15020244; IBA; IEA
- FRZB (frizzled related protein): involved in, IDA PMID:20208569; NAS PMID:24431302; ISS; IEA
- GRB10 (growth factor receptor bound protein 10): involved in, IDA PMID:17376403; IBA; IEA
- TAX1BP3 (Tax1 binding protein 3): involved in, ISS; IEA
- DKK4 (dickkopf Wnt signaling pathway inhibitor 4): involved in, NAS PMID:10570958; IEA
- SFRP2 (secreted frizzled related protein 2): involved in, IDA PMID:20208569; NAS PMID:24431302; IEA
- APP (amyloid beta precursor protein): involved in, IDA PMID:12610652
- VGLL4 (vestigial like family member 4): involved in, IDA PMID:28051067
- SFRP5 (secreted frizzled related protein 5): involved in, NAS PMID:24431302
- NKD2 (NKD inhibitor of Wnt signaling pathway 2): involved in, IEA; IBA
- TLE1 (TLE family member 1, transcriptional corepressor): involved in, IDA PMID:9751710
- NFATC1 (nuclear factor of activated T cells 1): involved in, ISS (part of generation of neurons)
- SFRP4 (secreted frizzled related protein 4): involved in, NAS PMID:24431302
- CBY1 (chibby 1, beta catenin antagonist): involved in, IDA PMID:12712206; IDA PMID:16424001; IBA
- DACT3 (dishevelled binding antagonist of beta catenin 3): involved in, IDA PMID:18538736
- HIC1 (HIC ZBTB transcriptional repressor 1): involved in, IDA PMID:16724116
- SFRP1 (secreted frizzled related protein 1): involved in, IDA PMID:10660608; IDA PMID:17500071; IDA PMID:20208569; NAS PMID:24431302; 1 more
- NOTUM (notum, palmitoleoyl-protein carboxylesterase): involved in, IDA PMID:25731175; IEA
- RNF43 (ring finger protein 43): involved in, IMP PMID:22575959; IMP PMID:22895187; IEA
- WIF1 (Wnt inhibitory factor 1): involved in, NAS PMID:24431302
- DKK1 (dickkopf Wnt signaling pathway inhibitor 1): involved in, IDA PMID:15020244; IDA PMID:22615920; IEA
- SOX30 (SRY-box transcription factor 30): involved in, IMP PMID:29739711
- TSKU (tsukushi, small leucine rich proteoglycan): acts upstream of or within, ISS
- NXN (nucleoredoxin): involved in, ISS; IBA; IEA
- APCDD1 (APC down-regulated 1): involved in, IDA PMID:20393562; IEA; IBA
- NLK (nemo like kinase): involved in, ISS; IEA
- TRABD2A (TraB domain containing 2A): involved in, IDA PMID:22726442; IDA PMID:35182431; IEA
- DACT1 (dishevelled binding antagonist of beta catenin 1): acts upstream of or within, IGI with DVL2 PMID:16446366 | involved in, IDA PMID:16446366; IDA PMID:17197390; IMP PMID:18936100; IEA
- NKD1 (NKD inhibitor of Wnt signaling pathway 1): involved in, IEA; IBA
- CXXC4 (CXXC finger protein 4): involved in, IDA PMID:11113207
- CITED1 (Cbp/p300 interacting transactivator with ED-rich tail 1): involved in, TAS PMID:17336183
- TRABD2B (TraB domain containing 2B): involved in, IDA PMID:22726442; IDA PMID:35182431; IEA; IBA

Genes annotated directly: involved in, IEA (12):
APC, APC2, APCDD1L, AXIN1, AXIN2, CHD8, DKK2, DKK3, LZTS2, NFATC4, SOX17, ZNRF3

Genes annotated directly: involved in, ISS (4):
HMGXB4, LRP1, MDFI, RACK1

Genes annotated directly: involved in, IBA (4):
C12orf43, CTNNBIP1, SHISA2, SOST

Shown not to apply (1):
- CER1 (cerberus 1, DAN family BMP antagonist): involved in, ISS

Complexes and other annotated entities (1):
- Amyloid-beta protein 42 complex: involved in, IDA PMID:12610652

Further genes annotated to more specific terms (112):
- ALPK2 (alpha kinase 2)
- AMER1 (APC membrane recruitment protein 1)
- AMER2 (APC membrane recruitment protein 2)
- AMFR (autocrine motility factor receptor)
- APOE (apolipoprotein E)
- BICC1 (BicC family RNA binding protein 1)
- BMP2 (bone morphogenetic protein 2)
- CAV1 (caveolin 1)
- CCDC88C (coiled-coil and HOOK domain protein 88C)
- CDON (cell adhesion associated, oncogene regulated)
- CSNK1A1 (casein kinase 1 alpha 1)
- CSNK1A1L (casein kinase 1 alpha 1 like)
- CTNNB1 (catenin beta 1)
- CYLD (CYLD lysine 63 deubiquitinase)
- DAB2 (DAB adaptor protein 2)
- DAB2IP (DAB2 interacting protein)
- DDIT3 (DNA damage inducible transcript 3)
- DKKL1 (dickkopf like acrosomal protein 1)
- DRAXIN (dorsal inhibitory axon guidance protein)
- EGR1 (early growth response 1)
- EMD (emerin)
- FERMT1 (FERM domain containing kindlin 1)
- FRMD8 (FERM domain containing 8)
- FRMD8P1 (FERM domain containing 8 pseudogene 1)
- FUZ (fuzzy planar cell polarity protein)
- FZD6 (frizzled class receptor 6)
- GLI1 (GLI family zinc finger 1)
- GLI3 (GLI family zinc finger 3)
- GREM1 (gremlin 1, DAN family BMP antagonist)
- GSK3A (glycogen synthase kinase 3 alpha)
- GSK3B (glycogen synthase kinase 3 beta)
- HDAC1 (histone deacetylase 1)
- HECW1 (HECT, C2 and WW domain containing E3 ubiquitin protein ligase 1)
- IGFBP1 (insulin like growth factor binding protein 1)
- IGFBP2 (insulin like growth factor binding protein 2)
- IGFBP4 (insulin like growth factor binding protein 4)
- IGFBP6 (insulin like growth factor binding protein 6)
- INVS (inversin)
- JADE1 (jade family PHD finger 1)
- KCTD1 (potassium channel tetramerization domain containing 1)
- KREMEN1 (kringle containing transmembrane protein 1)
- LATS1 (large tumor suppressor kinase 1)
- LATS2 (large tumor suppressor kinase 2)
- LIMD1 (LIM domain containing 1)
- LMBR1L (limb development membrane protein 1 like)
- LRP4 (LDL receptor related protein 4)
- MAD2L2 (mitotic arrest deficient 2 like 2)
- MCC (MCC regulator of Wnt signaling pathway)
- MDK (midkine)
- MESP1 (mesoderm posterior bHLH transcription factor 1)
- MEST (mesoderm specific transcript)
- MIR1-1 (microRNA 1-1)
- MIR199A1 (microRNA 199a-1)
- MIR19B1 (microRNA 19b-1)
- MIR203A (microRNA 203a)
- MIR212 (microRNA 212)
- MIR29B1 (microRNA 29b-1)
- MIR29C (microRNA 29c)
- MIR498 (microRNA 498)
- MIR665 (microRNA 665)
- MLLT3 (MLLT3 super elongation complex subunit)
- NHERF1 (NHERF family PDZ scaffold protein 1)
- NKX2-5 (NK2 homeobox 5)
- NOG (noggin)
- NPHP3 (nephrocystin 3)
- NPHP4 (nephrocystin 4)
- NPPA (natriuretic peptide A)
- OTUD5 (OTU deubiquitinase 5)
- PFDN5 (prefoldin subunit 5)
- PPP2CA (protein phosphatase 2 catalytic subunit alpha)
- PPP2R3A (protein phosphatase 2 regulatory subunit B''alpha)
- PRICKLE1 (prickle planar cell polarity protein 1)
- PRKN (parkin RBR E3 ubiquitin protein ligase)
- PTPRO (protein tyrosine phosphatase receptor type O)
- PTPRU (protein tyrosine phosphatase receptor type U)
- RBMS3 (RNA binding motif single stranded interacting protein 3)
- RBX1 (ring-box 1)
- RNF213 (ring finger protein 213)
- RUVBL2 (RuvB like AAA ATPase 2)
- SCYL2 (SCY1 like pseudokinase 2)
- SDHAF2 (succinate dehydrogenase complex assembly factor 2)
- SHISA6 (shisa family member 6)
- SIAH2 (siah E3 ubiquitin protein ligase 2)
- SMAD4 (SMAD family member 4)
- SNAI2 (snail family transcriptional repressor 2)
- SOX10 (SRY-box transcription factor 10)
- SOX13 (SRY-box transcription factor 13)
- SOX2 (SRY-box transcription factor 2)
- SOX9 (SRY-box transcription factor 9)
- STK11 (serine/threonine kinase 11)
- STK3 (serine/threonine kinase 3)
- STK4 (serine/threonine kinase 4)
- TBX18 (T-box transcription factor 18)
- TCF7L2 (transcription factor 7 like 2)
- TLE2 (TLE family member 2, transcriptional corepressor)
- TLE3 (TLE family member 3, transcriptional corepressor)
- TLE4 (TLE family member 4, transcriptional corepressor)
- TLE5 (TLE family member 5, transcriptional modulator)
- TLE6 (TLE family member 6, subcortical maternal complex member)
- TLE7 (TLE family member 7)
- TMEM131L (transmembrane 131 like)
- TMEM170B (transmembrane protein 170B)
- TMEM196 (transmembrane protein 196)
- TMEM278 (transmembrane protein 278)
- TMEM64 (transmembrane protein 64)
- TMEM88 (transmembrane protein 88)
- TPBG (trophoblast glycoprotein)
- TPBGL (trophoblast glycoprotein like)
- UBAC2 (UBA domain containing 2)
- WNT11 (Wnt family member 11)
- WNT5A (Wnt family member 5A)
- WWTR1 (WW domain containing transcription regulator 1)

Identifier: GO:0030178
Synonyms: down regulation of frizzled signaling pathway; down regulation of Wnt receptor signaling pathway; down-regulation of frizzled signaling pathway; down-regulation of Wnt receptor signaling pathway; downregulation of frizzled signaling pathway; downregulation of Wnt receptor signaling pathway
Parent terms: is a negative regulation of signal transduction; is a regulation of Wnt signaling pathway
Regulates: negatively regulates Wnt signaling pathway
Child terms with annotated genes: negative regulation of Wnt signaling pathway involved in heart development (1); Wnt receptor catabolic process (2); negative regulation of canonical Wnt signaling pathway (136); negative regulation of non-canonical Wnt signaling pathway (4)
